# activitydependent

Organism: Homo sapiens
Source: Harmonizome dataset GeneRIF Biological Term Annotations
Set type: biological term
Association: gene-biological term associations from literature-supported statements describing functions of genes
Measurement: association by literature curation

Genes (37):
ADAM17, ADNP, APP, ARHGAP32, AURKB, BDNF, CACNA1A, CALCA, CASP3, CDK5, COPS5, CREB1, EPB41L1, GHR, GRIK2, HAP1, HDAC1, HSP90AB1, JAK2, KIF1B, MECP2, MIR132, MYC, NECTIN1, NR3C2,
NSD2, NTRK2, PSEN1, REST, RTN4RL2, SCN5A, SS18L1, STK38, TAC1, TRAF2, TRAF6, USP4
